Organism: Xenopus laevis
Source: Gene Ontology annotations
Aspect: molecular function
Evidence codes: IEA electronic annotation

Genes annotated directly: enables, IEA (6):
- slc8a1.S
- slc8a3.L
- slc8a2.S (solute carrier family 8 member A2 S homeolog)
- slc8a3.S
- slc8a2.L (solute carrier family 8 member A2 L homeolog)
- slc8a1.L

Further genes annotated to more specific terms (3):
slc24a3.S slc24a4.L slc24a4.S

GO term: calcium:sodium antiporter activity
Enables the transfer of a solute or solutes from one side of a membrane to the other according to the reaction: Ca2+(in) + Na+(out) = Ca2+(out) + Na+(in).
Identifier: GO:0005432
Synonyms: sodium/calcium exchanger
Parent terms: is a sodium ion transmembrane transporter activity; is a calcium:monoatomic cation antiporter activity
Child terms with annotated genes: calcium, potassium:sodium antiporter activity (3)
